ZNF850 (zinc finger protein 850)
Homo sapiens, ChEA3 tissue library, lymphatic

Content: genes co-expressed with the factor in samples of this tissue

Co-expressed genes (300):
SLC26A8 COL9A1 NEDD4 EYS CEP104 GOSR1 CFAP54 AP006285.1 AP006285.2 TSGA10 RP1-76C18.1 ZNF70 RP11-124D2.7 TLCD3B MTO1 ZBTB8B GABPB2 ESYT3 ZNF347 HTN1 ASB3 TMEM212 ZNF554 HERC2P8 HERC2P5
ZNF382 GCM1 FAM227A ZNF431 ZNF230 MAK LPAR4 C6orf163 KBTBD12 ZNF169 EMC3-AS1 AVL9 ZNF665 CCDC30 SLC35E3 TRIM72 AC009967.3 FOXK1 RP4-673D20.3 ZNF791 KLHL27 SLC30A6 ZNF766 AP4S1 EIF4A2
MTF1 AGO3 UBAP2 IBA57 FAM161A SPPL2B CFAP74 KCNC4 ZNF675 FAAP24 ZMYM2 KPNA5 ZNF549 XPNPEP3 ZNF426 GNRHR2 MAP3K2 GAPVD1 ZNF552 RP11-293B7.1 UBAP2L MRPL37P1 ZNF429 ZNF264 TMEM45A
DOCK8-AS1 ASTN2 EIF2AK2 RP11-820K3.3 CHRNB4 ABCB9 ZNF611 RP11-93O17.2 CCAR1 PRELID3A RABGGTB SNHG32 TAF1D FAABTP NIM1K NOP58 MAST1 SLED1 FTO TMEM17 SERBP1P1 PIKFYVE TMC5 AC111200.2 MORC4
C1DP1 FNIP1 RP11-680G24.4 RP11-153M7.3 IPO7P1 LRRC57 RP11-74M13.4 CAMK1D NIFKP4 H3P16 ZNF2 WBP1 UNC80 LCLAT1 PSTK SULT1B1 SLC24A4 TMEM213 LRTOMT CYB561D1 RP11-2I17.1 EXOSC6 TBC1D8B GNL3 TNRC6B
FSIP2 H4C15 RP11-175P13.3 IRS2 C14orf132 NOL9 RC3H1 ACBD7 OLA1P2 MBTPS2 ZFP42 SIAE C8orf34 AC010287.1 GYG2P1 RDH13 SLC36A3 SPAST HINT3 ZNF716 ISLR2 OTUD3 ABC13-47656900H15.1 RP11-390M11.1 ZNF26
UST C3orf62 CCNL1 ABHD12B GUSBP3 ZNF556 RASEF TMC7 ZNF587B ATP5MC3 CCDC125 SPATA31G1 ZNF652 RIMS2 RPGRIP1L PGBD4 VPS53 PTGES3L SCN11A SBNO1 MCUR1 PGLYRP1 METTL2B KIAA1328 CUL3
H3P6 ANKRD36B PDZD7 POU2F1 PALB2 RBMX CTD-3092A11.1 RP11-749H20.3 ZNF713 RPL3L SHISA9 ZNF445 ZNF724 ABHD1 HNRNPA1P54 CNKSR2 TREH ZFP14 CEP126 DDX39B LLNLF-173C4.1 IRAK1BP1 PIAS2 UBN2 ZNF587
DAND5 TRMT9B TMEM266 CYP1A2 GDPD1 UBE2W RP5-961K14.2 ANKLE2 SLC15A1 SLC9A4 BCL2L14 SLC52A1 KIAA0753 CDC5L NSUN3 ZNF470 ZNF814 CCNB3P1 PDIA3P1 MIPOL1 LGI1 SMIM1 COX18 TSPAN10 TAS2R4
FRRS1L SFT2D2 ADAMTSL3 ORC4 PCDHGB8P CCDC40 MYT1L RAC1P2 RPL21 C19orf48P FSD2 RNF41 HTRA4 SYT12 ARB2A MGAT4C PRSS27 HTT OR7D2 RP11-169L17.3 CTB-134H23.3 ZNF43 ASB11 TMEM154 TVP23A
TEX101 NOP56 CIMIP5 WDPCP LINC03042 MSS51 AL049794.1 RP11-617J18.1 NPM1P33 TMEM107 ZNF667 COX7C COX19 ICA1L TRPM6 MIGA1 RNFT2 KIF3A SEH1L C12orf76 UNGP1 FBXL18 KLHL33 ZNF483 BRWD3
FEM1A RAD51D NUAK2 RBSN KCNK6 C2CD3 LLNLF-187D8.1 GCSAML KATNAL1 LPO MAEL ZNF557 ANKRD33B AC105339.1 NUBPL AC083899.1 LRRC10 AVIL RP1-296G17.3 SMG1P4 MCF2L2 CTD-3105H18.14 RP11-266L9.1 TYW1B ETFBKMT
